# ABalppap

Organism: Caenorhabditis elegans
Source: Alliance of Genome Resources curated wild-type expression

embryonic cell

Genes expressed here (4):
- egl-18 (Putative transcription factor egl-18): (Nematoda Life Stage, in situ reporter) PMID:11532911
- elt-6 (Transcription factor elt-6): (Nematoda Life Stage, in situ reporter) PMID:11532911
- hlh-2 (Helix-loop-helix protein hlh-2): (Nematoda Life Stage, immunohistochemistry) PMID:9187144
- pes-1 (Forkhead box protein pes-1): (Nematoda Life Stage, in situ reporter) PMID:8162851

Identifier: WBbt:0006112
Parent terms: is a embryonic cell
